microRNA set: regulation of skeletal muscle acetylcholine-gated channel clustering
Species: Homo sapiens
Database: miEAA, miRPathDB GO Biological process mature

microRNAs (1):
hsa-miR-15b-5p
